# HOXA3 (homeobox A3)

Organism: Homo sapiens
Source: DoRothEA, low-confidence levels D and E
Confidence scale: A (highest, curated) to E (lowest, predicted from motifs or co-expression)

Confidence E, positive mode of regulation (89):
ABTB1 ACBD4 ADGRA2 ANKS1A ARHGEF25 ARVCF BEND5 BNC2 BZW2 C1QTNF2 CBR3 CCT2 CHADL CNTFR CRACR2B CYP11A1 CYS1 CZIB DNAJC4 DYRK1B ECHDC2 EIF2S2 EIF3J EPHX2 FAHD2B
FRS3 FUZ GALT GARS1 GPRASP2 GSPT1 GSTM5 HHIPL1 HOXA2 HOXA4 HOXA5 HOXA6 HOXA7 HOXB2 HOXB3 HOXB4 HOXB5 HOXB6 HOXD8 HOXD9 HSF4 HVCN1 IL11RA IQSEC2 ISLR
KCNQ4 KLHL33 MAMSTR MARVELD1 MEIS1 MFAP4 MN1 MXRA8 NTN1 NYNRIN OBSL1 OSBPL5 PACS2 PARP10 PBX1 PNPLA8 PRDM6 PRMT2 PRRT1 PSMD7 PYROXD2 SATB2 SELENBP1 SH2B1 SKIDA1
SLC1A7 SLC27A3 SNCG SNHG28 SORBS3 TIMP2 TMEM200B UBA7 USHBP1 YARS1 ZNF253 ZNF503 ZNF521 ZNF575
